M16.5
Homo sapiens, BloodGen3 blood transcription modules

Module aggregate: A32
Method: co-expression across 16 blood transcriptome conditions

Genes (123):
- MARCHF3
- MARCHF5
- ABAT (4-aminobutyrate aminotransferase)
- ADAM10 (ADAM metallopeptidase domain 10)
- ADHFE1 (alcohol dehydrogenase iron containing 1)
- AGER (advanced glycosylation end-product specific receptor)
- AGGF1 (angiogenic factor with G-patch and FHA domains 1)
- AGPAT2 (1-acylglycerol-3-phosphate O-acyltransferase 2)
- ARHGAP18 (Rho GTPase activating protein 18)
- ARRDC4 (arrestin domain containing 4)
- ATG4D (autophagy related 4D cysteine peptidase)
- B3GNT5 (UDP-GlcNAc:betaGal beta-1,3-N-acetylglucosaminyltransferase 5)
- BCAP29 (B cell receptor associated protein 29)
- BCL10 (BCL10 immune signaling adaptor)
- BEND2 (BEN domain containing 2)
- BOK (BCL2 family apoptosis regulator BOK)
- BRWD3 (bromodomain and WD repeat domain containing 3)
- BZW1 (basic leucine zipper and W2 domains 1)
- C19orf33 (chromosome 19 open reading frame 33)
- C6orf89 (chromosome 6 open reading frame 89)
- CAMKMT (calmodulin-lysine N-methyltransferase)
- CAND2 (cullin associated and neddylation dissociated 2 (putative))
- CAPN7 (calpain 7)
- CCDC124 (coiled-coil domain containing 124)
- CCDC22 (CCC complex scaffolding subunit CCDC22)
- CCDC25 (coiled-coil domain containing 25)
- CCDC88A (coiled-coil and HOOK domain protein 88A)
- CD151 (CD151 molecule (Raph blood group))
- CEP43 (centrosomal protein 43)
- CLDN18 (claudin 18)
- CLEC1A (C-type lectin domain family 1 member A)
- CMTM1 (CKLF like MARVEL transmembrane domain containing 1)
- COMMD8 (COMM domain containing 8)
- CSNK2A3 (casein kinase 2 alpha 3)
- CXCR6 (C-X-C motif chemokine receptor 6)
- CYP51A1 (cytochrome P450 family 51 subfamily A member 1)
- CYTIP (cytohesin 1 interacting protein)
- DCLRE1A (DNA cross-link repair 1A)
- DENND1A (DENN domain containing 1A)
- DIPK1B (divergent protein kinase domain 1B)
- DNAJC3 (DnaJ heat shock protein family (Hsp40) member C3)
- EAPP (E2F associated phosphoprotein)
- ECSIT (ECSIT signaling integrator)
- EIF4E (eukaryotic translation initiation factor 4E)
- EPB41 (erythrocyte membrane protein band 4.1)
- FAM13A (family with sequence similarity 13 member A)
- GFI1B (growth factor independent 1B transcriptional repressor)
- GLT1D1 (glycosyltransferase 1 domain containing 1)
- H3C14 (H3 clustered histone 14)
- HMBS (hydroxymethylbilane synthase)
- HOXD13 (homeobox D13)
- HSPA13 (heat shock protein family A (Hsp70) member 13)
- IFRD2 (interferon related developmental regulator 2)
- ITPRID2 (ITPR interacting domain containing 2)
- KCNH3 (potassium voltage-gated channel subfamily H member 3)
- KISS1R (KISS1 receptor)
- LOC402057
- LOC645937 (zinc finger protein 598, E3 ubiquitin ligase pseudogene)
- LOC648659
- LOC649260
- LOC649801
- LOC650263
- LOC652634
- LOC729905
- M1AP (meiosis 1 associated protein)
- HS.524705
- HS.543470
- HS.566280
- MAP3K7 (mitogen-activated protein kinase kinase kinase 7)
- MAP4K5 (mitogen-activated protein kinase kinase kinase kinase 5)
- METRNL (meteorin like, glial cell differentiation regulator)
- METTL9 (methyltransferase 9, His-X-His N1(pi)-histidine)
- MFHAS1 (multifunctional ROCO family signaling regulator 1)
- MGC40489
- MPDU1 (mannose-P-dolichol utilization defect 1)
- MS4A4A (membrane spanning 4-domains A4A)
- MTMR3 (myotubularin related protein 3)
- NAPA (NSF attachment protein alpha)
- NDUFV3 (NADH:ubiquinone oxidoreductase subunit V3)
- NFIA (nuclear factor I A)
- NHS (NHS actin remodeling regulator)
- NMNAT3 (nicotinamide nucleotide adenylyltransferase 3)
- OXER1 (oxoeicosanoid receptor 1)
- P2RY12 (purinergic receptor P2Y12)
- PIK3R5 (phosphoinositide-3-kinase regulatory subunit 5)
- PKM (pyruvate kinase M1/2)
- PLEKHN1 (pleckstrin homology domain containing N1)
- PPIB (peptidylprolyl isomerase B)
- PRDM10 (PR/SET domain 10)
- PROSER2 (proline and serine rich 2)
- PRR5 (proline rich 5)
- PSEN1 (presenilin 1)
- RANBP9 (RAN binding protein 9)
- RFX2 (regulatory factor X2)
- RMND5A (required for meiotic nuclear division 5 homolog A)
- RNF175 (ring finger protein 175)
- RTN2 (reticulon 2)
- SLC22A16 (solute carrier family 22 member 16)
- SLC24A3 (solute carrier family 24 member 3)
- SLCO4C1 (solute carrier organic anion transporter family member 4C1)
- SPAG1 (sperm associated antigen 1)
- SPTY2D1 (SPT2 chromatin protein domain containing 1)
- ST7 (suppression of tumorigenicity 7)
- STX5 (syntaxin 5)
- SUMO1 (small ubiquitin like modifier 1)
- TAC3 (tachykinin precursor 3)
- TAPBP (TAP binding protein)
- TCIRG1 (T cell immune regulator 1, ATPase H+ transporting V0 subunit a3)
- TIPRL (TOR signaling pathway regulator)
- TMEM164 (transmembrane protein 164)
- TNFSF13 (TNF superfamily member 13)
- TNNC2 (troponin C2, fast skeletal type)
- TOMM40L (translocase of outer mitochondrial membrane 40 like)
- TP53I3 (tumor protein p53 inducible protein 3)
- TPM4 (tropomyosin 4)
- TRPM2 (transient receptor potential cation channel subfamily M member 2)
- TSNAX (translin associated factor X)
- VPS13B (vacuolar protein sorting 13 homolog B)
- WDR81 (WD repeat domain 81)
- YIPF5 (Yip1 domain family member 5)
- ZMIZ2 (zinc finger MIZ-type containing 2)
- ZNF136 (zinc finger protein 136)
- ZNF32 (zinc finger protein 32)
